Disease: glioblastoma
Species: Mus musculus
Database: Rat Genome Database disease ontology annotations
Description: A malignant astrocytoma characterized by the presence of small areas of necrotizing tissue that is surrounded by anaplastic cells as well as the presence of hyperplastic blood vessels, and that has material basis in abnormally proliferating cells derives from multiple cell types including astrocytes and oligondroctyes.
Identifier: DOID:3068
Synonyms: adult glioblastoma multiforme; GBM; glioblastoma multiforme; glioblastomas; grade IV adult astrocytic tumor; grade IV astrocytoma
Parent terms: is a malignant astrocytoma
Child terms with annotated genes: glioblastoma proneural subtype (1); IDH-wildtype glioblastoma (5); gliosarcoma (8); brain glioblastoma multiforme (5); giant cell glioblastoma (2)
Evidence codes: IAGP association of genotype and phenotype; IDA direct assay; IMP mutant phenotype; ISO sequence orthology

Genes annotated directly (153):
- Birc3: exacerbates, ISO PMID:31964418
- Hnf1b: ISO from CTD PMID:39887605
- Hras: IMP PMID:20879984 | severity, ISO PMID:19179066
- Map2k2: treatment, ISO PMID:26189368
- Cxcl15 (C-X-C motif chemokine ligand 15): ISO from CTD PMID:16356833
- Srrt: ISO from CTD PMID:30542699
- Tmem135: ISO from CTD PMID:30705370
- Runx3: ISO from CTD PMID:16909125
- Trp53: IAGP from MouseDO; ISO from ClinVar PMID:10411893
- Mir31: ISO PMID:22089331
- Erbb2: ISO from ClinVar
- Il1b: ISO from CTD PMID:16356833
- Il16: ISO PMID:17221335
- Cd9: ISO from CTD PMID:26573230
- Enpp1: severity, ISO PMID:21195542
- H3f3a: ISO from CTD PMID:22286216; ISO from ClinVar PMID:23539269
- Chi3l1: ISO PMID:11161003; ISO from CTD PMID:21029458
- Nras: ISO PMID:11351043; ISO PMID:15517309
- Pgf: disease progression, ISO PMID:20458050
- Idh1: disease progression, ISO PMID:25495392 | onset, ISO PMID:19765000
- Ptk2: ISO from CTD PMID:12811834
- Tnc (tenascin C): ISO PMID:16928692
- Reck: ISO from CTD PMID:20127710
- Brd2: ISO from CTD PMID:27388964
- Ndrg4: ISO PMID:22489821
- E2f1: disease progression, ISO PMID:16264179
- Trp53bp1: ISO from CTD PMID:30705370
- H3c2: ISO from CTD PMID:22286216
- Fxn: ISO PMID:21863062
- Heatr1: ISO PMID:25126583
- Bmi1: ISO from CTD PMID:19823589
- Hey1: ISO from CTD PMID:21127729
- Prkn: ISO from CTD PMID:19946270
- Fat1 (FAT atypical cadherin 1): ISO from CTD PMID:23354438
- Tnfsf10: ISO from CTD PMID:21877938
- Ifna2: ISO from CTD PMID:18679580
- Slc7a5: disease progression, ISO PMID:16496379
- Chaf1b: ISO PMID:24039914
- Mmp2: ISO from CTD PMID:16598420 | severity, ISO PMID:7616276
- Aspm: ISO PMID:18636190
- Tes: ISO from CTD PMID:16909125
- Vegfa: ISO from CTD PMID:16356833
- Rpl5: ISO PMID:26892688
- Jag2: ISO from CTD PMID:21127729
- Brd7: ISO PMID:24404152
- Actr3 (ARP3 actin-related protein 3): ISO PMID:25682201
- Ptgs2: ISO PMID:10229132 | disease progression, ISO PMID:11121536
- Il2: ISO from CTD PMID:7719933
- Pecam1: IDA PMID:21858729
- Bhlhe40 (basic helix-loop-helix family, member e40): ISO from CTD PMID:23582323
- Adgrb1: ISO PMID:12507886 | treatment, ISO PMID:16244591
- Pik3cd: disease progression, ISO PMID:24523440
- Brd4: ISO from CTD PMID:26455392
- Wt1 (WT1 transcription factor): ISO from CTD PMID:20820871
- Suz12: ISO from CTD PMID:25119042
- Cdkn2a: treatment, ISO PMID:10720483
- Egf: ISO from CTD PMID:16598420 | susceptibility, ISO PMID:22481252
- Pim1: ISO from CTD PMID:23724780
- Hes1: ISO from CTD PMID:21127729
- Mtor: ISO from CTD PMID:30705370
- Notch2: ISO from CTD PMID:21127729
- Map2k3: disease progression, ISO PMID:17406030
- Akt3: disease progression, ISO PMID:27422127
- Jag1: ISO from CTD PMID:21127729
- Cbx8: ISO PMID:24260522
- Mir21a: ameliorates, ISO PMID:31730913
- Ctsh: ISO PMID:8640738
- Hif1a: ISO from CTD PMID:12811834
- Becn1: disease progression, ISO PMID:20863706
- Ndrg1: ISO from CTD PMID:15341671
- Msh2: ISO from ClinVar PMID:25741868
- Cpe: disease progression, ISO PMID:22249620
- Pml: ISO from CTD PMID:23440206
- Prom1 (prominin 1): ISO from CTD PMID:18679414
- Stat5a: disease progression, ISO PMID:31783691 | treatment, ISO PMID:31783691
- Med12: ISO from ClinVar
- Gstt1: ISO from CTD PMID:16874663
- Xrcc1 (X-ray repair complementing 1): susceptibility, ISO PMID:18330515
- Bag3: treatment, ISO PMID:21561597
- Adgrl4: severity, ISO PMID:23096411 | treatment, IMP PMID:27416955
- Pdpn: ISO PMID:16979138
- Rpl35a (ribosomal protein L35A): ISO PMID:10880769
- Cstb: ISO from CTD PMID:22287159
- Zbtb7a: ISO from CTD PMID:25875864
- Fabp7: severity, ISO PMID:15827123
- Mdm4: ISO from CTD PMID:20472715
- H2ax (H2A.X variant histone): ISO from CTD PMID:26651356
- Dusp6: ISO from CTD PMID:21499306
- Kcnc2: ISO PMID:18474104
- Akt1: IMP PMID:10802656
- Cpeb1: disease progression, ISO PMID:23360795
- Ezh2: treatment, ISO PMID:25595591
- Nfkbia (nuclear factor of kappa light polypeptide gene enhancer in B cells inhibitor, alpha): treatment, ISO PMID:15692608
- Egfr: ISO from ClinVar; ISO from CTD PMID:19204207
- Grik2: ISO from CTD PMID:30705370
- Atrx: ISO from ClinVar | disease progression, ISO PMID:27478330
- Csta2: ISO from CTD PMID:22287159
- Serping1: treatment, ISO PMID:28880870
- Mmp9: ISO from CTD PMID:16598420 | severity, ISO PMID:7616276
- Bche: ISO from CTD PMID:2317787
- Pten: ISO PMID:16847462
- Polk (polymerase (DNA directed), kappa): ISO from CTD PMID:26651356
- Fosl2: ISO from CTD PMID:23582323
- Ctsb: ISO PMID:17898873; ISO from CTD PMID:22287159
- Pik3ca: ISO from ClinVar PMID:15016963
- Ctsk: ISO from CTD PMID:25356585
- Lrrc59 (leucine rich repeat containing 59): ISO from CTD PMID:30705370
- Hoxd10: ISO from CTD PMID:34737577
- Cdk4: ISO PMID:23796897
- Gdnf: ISO from CTD PMID:19138852
- Ccnh: ISO from CTD PMID:30705370
- Macir: ISO from CTD PMID:30705370
- Met: ISO from CTD PMID:22162573
- Cbx7: disease progression, ISO PMID:24260522
- Trmt11: ISO from CTD PMID:30705370
- Dnmt3a: ISO from ClinVar
- Ncor1: ISO from CTD PMID:17312396
- Pot1a: ISO from ClinVar PMID:28492532
- Pdgfb: ISO PMID:21210235
- Fn1: ISO from CTD PMID:17099729
- Notch1: ISO from CTD PMID:21127729
- Ptprb (protein tyrosine phosphatase receptor type B): ISO PMID:14692702; ISO PMID:15831233 | treatment, ISO PMID:16489031
- Rb1: severity, ISO PMID:11204276
- Apc: ISO from CTD PMID:7661930
- Cdk6: ISO from CTD PMID:20534551 | severity, ISO PMID:10884881
- Ltbp4: ISO from CTD PMID:27270107
- Ptgs1: ISO PMID:10229132 | disease progression, ISO PMID:11121536
- Ctnnd2: ISO from CTD PMID:23917401
- Septin14: ISO from CTD PMID:23917401
- Stat3: disease progression, ISO PMID:31783691
- Runx1: ISO from CTD PMID:23582323
- Nf1: ISO from CTD PMID:25119042
- Arrb2: ameliorates, ISO PMID:34007068
- Cbx6: disease progression, ISO PMID:24260522
- Slx4: ISO from ClinVar PMID:25741868
- Mmp7: severity, ISO PMID:7616276
- Deup1: ISO from CTD PMID:30705370
- Sack1d: ISO from CTD PMID:35150198
- Map1lc3a (microtubule-associated protein 1 light chain 3 alpha): treatment, ISO PMID:24905460
- Mdm2: ISO PMID:23796897
- Myc: ISO from CTD PMID:21127729
- Mgmt: ISO PMID:14669534; ISO from CTD PMID:20131314
- Pdgfrb: treatment, ISO PMID:24566984
- Ptn: ISO PMID:14692702
- Kras: ISO PMID:19179066 | treatment, IMP PMID:16166301
- Dmbt1: ISO PMID:9288095
- Pik3cb: ISO PMID:21188471 | disease progression, ISO PMID:26956052
- Kdr: treatment, ISO PMID:26325365
- L1cam: ISO PMID:20419098
- Notch3: ISO from CTD PMID:21127729
- Lztr1 (leucine-zipper-like transcriptional regulator, 1): ISO from CTD PMID:23917401; ISO PMID:23917401
- Flt3l: treatment, ISO PMID:18079358
- Tgm2: ISO from CTD PMID:16170020

Further genes annotated to more specific terms (12):
Bcor, Ccl2, Cyp2b10, Cyp2c52-ps, Eef2, Lrrc32, Mir139, Ncam1, Plau, Por, Sufu, Tert
